progressive familial intrahepatic cholestasis 4
Rattus norvegicus, Rat Genome Database disease ontology annotations

A progressive familial intrahepatic cholestasis characterized by autosomal recessive inheritance that has material basis in mutation in the TJP2 gene on chromosome 9q21.

Identifier: DOID:0070224
Synonyms: PFIC4; TJP2 deficit
Parent terms: is a autosomal recessive disease; is a progressive familial intrahepatic cholestasis
Evidence codes: ISO sequence orthology

Genes annotated directly (2):
- Abcb11 (ATP binding cassette subfamily B member 11): ISO from ClinVar PMID:20232290
- Tjp2 (tight junction protein 2): ISO from OMIM; ISO from ClinVar PMID:16199547
